Disease: benign familial infantile seizures 2
Species: Danio rerio
Database: Alliance of Genome Resources disease annotations
Description: A benign familial infantile epilepsy that is characterized by afebrile partial complex or generalized tonic-clonic seizures occurring between 3 and 12 months of age with a good response to medication and no neurologic sequelae and that has material basis in mutation in the PRRT2 gene on chromosome 16p11.
Identifier: DOID:0081115
Synonyms: Benign Familial Infantile Convulsions 2; BFIC2; BFIS2
Parent terms: is a autosomal dominant disease; is a benign familial infantile epilepsy
Evidence codes: IEA electronic annotation

Associated genes (1):
- prrt2 (proline-rich transmembrane protein 2): implicated via orthology, IEA based on PRRT2 (Hsa)
